Bipolar cells, Retina
Homo sapiens, singleCellBase

Papers: Molecular characterization of foveal versus peripheral human retina by single-cell RNA sequencing | A single-cell transcriptome atlas of the adult Human retina | Single-cell transcriptomic atlas of the human retina identifies cell types associated with age-related macular degeneration | Single-Cell Transcriptomic Comparison of Human Fetal Retina, hPSC-Derived Retinal Organoids, and Long-Term Retinal Cultures | Using Transcriptomic Analysis to Assess Double-Strand Break Repair Activity: Towards Precise in Vivo Genome Editing
Tissue: Retina

Markers, PMID 31075224 (2):
- GNG13 (G protein subunit gamma 13)
- TRPM1 (transient receptor potential cation channel subfamily M member 1)

Markers, PMID 31436334 (2):
- VSX2 (visual system homeobox 2)
- OTX2 (orthodenticle homeobox 2)

Markers, PMID 31653841 (1):
CAMK2B

Markers, PMID 32023475 (2):
- VSX1 (visual system homeobox 1)
- GRM6 (glutamate metabotropic receptor 6)

Markers, PMID 32023475 (2):
GRM6, VSX1

Markers, PMID 32085662 (8):
- VSX2 (visual system homeobox 2)
- TRNP1 (TMF1 regulated nuclear protein 1)
- GRM6 (glutamate metabotropic receptor 6)
- TMEM215 (transmembrane protein 215)
- PROX1 (prospero homeobox 1)
- TRPM1 (transient receptor potential cation channel subfamily M member 1)
- CAMK2B (calcium/calmodulin dependent protein kinase II beta)
- VSX1 (visual system homeobox 1)
